Phenotype: Pancytopenia
Species: Homo sapiens
Database: Human Phenotype Ontology gene annotations
Description: An abnormal reduction in numbers of all blood cell types (red blood cells, white blood cells, and platelets).
Identifier: HP:0001876
Synonyms: Low blood cell count; Pancytopaenia
Parent terms: is a Abnormality of multiple cell lineages in the bone marrow
Child terms with annotated genes: Aplastic anemia (29)

Genes with this phenotype in their diseases (132):
- ACBD6 (acyl-CoA binding domain containing 6): neurodevelopmental disorder with progressive movement abnormalities (OMIM:620785, 1/45)
- ACD (ACD shelterin complex subunit and telomerase recruitment factor): dyskeratosis congenita, autosomal dominant 6 (OMIM:616553)
- ACP5 (acid phosphatase 5, tartrate resistant): Spondyloenchondrodysplasia (ORPHA:1855, very rare)
- ADA2 (adenosine deaminase 2): deficiency of adenosine deaminase 2 (OMIM:615688, 2/5)
- AK2 (adenylate kinase 2): reticular dysgenesis (OMIM:267500, 1/1)
- ALPK1 (alpha kinase 1): retinal dystrophy, optic nerve edema, splenomegaly, anhidrosis, and migraine headache syndrome (OMIM:614979, 12/14)
- AMN (amnion associated transmembrane protein): Imerslund-Gräsbeck syndrome (ORPHA:35858, occasional)
- APTX (aprataxin): coenzyme Q10 deficiency, primary, 1 (OMIM:607426)
- ASXL1 (ASXL transcriptional regulator 1): Aggressive systemic mastocytosis (ORPHA:98850, occasional)
- ATR (ATR checkpoint kinase): Seckel syndrome 1 (OMIM:210600)
- BACH2 (BACH transcriptional regulator 2): immunodeficiency 60 (OMIM:618394)
- BCOR (BCL6 corepressor): Acute promyelocytic leukemia (ORPHA:520, frequent)
- CA2 (carbonic anhydrase 2): Osteopetrosis with renal tubular acidosis (ORPHA:2785, occasional)
- CALR (calreticulin): Primary myelofibrosis (ORPHA:824, occasional)
- CBL (Cbl proto-oncogene): Aggressive systemic mastocytosis (ORPHA:98850, occasional)
- CD27 (CD27 molecule): lymphoproliferative syndrome 2 (OMIM:615122, 1/17)
- CIITA (class II major histocompatibility complex transactivator): Immunodeficiency by defective expression of MHC class II (ORPHA:572, occasional)
- COG6 (component of oligomeric golgi complex 6): COG6-congenital disorder of glycosylation (OMIM:614576, 1/5)
- COQ2 (coenzyme Q2, polyprenyltransferase): coenzyme Q10 deficiency, primary, 1 (OMIM:607426)
- CUBN (cubilin): Imerslund-Gräsbeck syndrome (ORPHA:35858, occasional)
- DCLRE1B (DNA cross-link repair 1B): dyskeratosis congenita, autosomal recessive 8 (OMIM:620133, 1/3)
- DHFR (dihydrofolate reductase): constitutional megaloblastic anemia with severe neurologic disease (OMIM:613839)
- DKC1 (dyskerin pseudouridine synthase 1): dyskeratosis congenita, X-linked (OMIM:305000)
- DNAJC21 (DnaJ heat shock protein family (Hsp40) member C21): Shwachman-Diamond syndrome 1 (OMIM:260400); Shwachman-Diamond syndrome (ORPHA:811, occasional); bone marrow failure syndrome 3 (OMIM:617052, 6/8)
- DNASE2 (deoxyribonuclease 2, lysosomal): autoinflammatory-pancytopenia syndrome due to DNASE2 deficiency (OMIM:619858, 1/1)
- DPP9 (dipeptidyl peptidase 9): hatipoglu immunodeficiency syndrome (OMIM:620331, 4/4)
- DUT (deoxyuridine triphosphatase): bone marrow failure and diabetes mellitus syndrome (OMIM:620044, 3/4)
- EFL1 (elongation factor like GTPase 1): Shwachman-Diamond syndrome (ORPHA:811, occasional)
- EXOC3L2 (exocyst complex component 3 like 2): brain malformation renal syndrome (OMIM:620943, 1/1)
- FAAP100 (FA core complex associated protein 100): Fanconi anemia complementation group X (OMIM:621258, 1/1)
- FANCA (FA complementation group A): Fanconi anemia complementation group A (OMIM:227650)
- FANCC (FA complementation group C): Fanconi anemia complementation group C (OMIM:227645, 3/3)
- FANCD2 (FA complementation group D2): Fanconi anemia complementation group D2 (OMIM:227646)
- FANCE (FA complementation group E): Fanconi anemia complementation group E (OMIM:600901)
- FARSB (phenylalanyl-tRNA synthetase subunit beta): Rajab interstitial lung disease with brain calcifications 1 (OMIM:613658, 1/1)
- FIP1L1 (factor interacting with PAPOLA and CPSF1): Acute promyelocytic leukemia (ORPHA:520, frequent)
- GALE (UDP-galactose-4-epimerase): thrombocytopenia 13, syndromic (OMIM:620776, 2/6)
- GATA2 (GATA binding protein 2): deafness-lymphedema-leukemia syndrome (OMIM:614038)
- GBA1 (glucosylceramidase beta 1): Gaucher disease-ophthalmoplegia-cardiovascular calcification syndrome (OMIM:231005); Gaucher disease type III (OMIM:231000); Fetal Gaucher disease (ORPHA:85212, very frequent); 4 more
- GNAS (GNAS complex locus): McCune-Albright syndrome (ORPHA:562, very rare)
- HAVCR2 (hepatitis A virus cellular receptor 2): subcutaneous panniculitis-like T-cell lymphoma (OMIM:618398, very rare)
- HLA-DRB1 (major histocompatibility complex, class II, DR beta 1): sarcoidosis (OMIM:181000)
- IFIH1 (interferon induced with helicase C domain 1): Aicardi-Goutieres syndrome 7 (OMIM:615846, 1/5)
- IFNG (interferon gamma): Idiopathic aplastic anemia (ORPHA:88, frequent); immunodeficiency 69 (OMIM:618963)
- IKZF1 (IKAROS family zinc finger 1): pancytopenia due to IKZF1 mutations (OMIM:616873, 1/1)
- IRF2BP2 (interferon regulatory factor 2 binding protein 2): Acute promyelocytic leukemia (ORPHA:520, frequent)
- ITCH (itchy E3 ubiquitin protein ligase): syndromic multisystem autoimmune disease due to ITCH deficiency (OMIM:613385, 1/1); Syndromic multisystem autoimmune disease due to Itch deficiency (ORPHA:228426, occasional)
- ITK (IL2 inducible T cell kinase): lymphoproliferative syndrome 1 (OMIM:613011, 1/2)
- ITPR3 (inositol 1,4,5-trisphosphate receptor type 3): immunodeficiency 133 (OMIM:621254, 1/1)
- IVD (isovaleryl-CoA dehydrogenase): isovaleric acidemia (OMIM:243500)
- JAK2 (Janus kinase 2): Primary myelofibrosis (ORPHA:824, occasional)
- LIG4 (DNA ligase 4): LIG4 syndrome (ORPHA:99812, frequent); DNA ligase IV deficiency (OMIM:606593, 3/4)
- LMBRD1 (LMBR1 domain containing 1): methylmalonic aciduria and homocystinuria type cblF (OMIM:277380, 1/12)
- LRBA (LPS responsive beige-like anchor protein): combined immunodeficiency due to LRBA deficiency (OMIM:614700, 1/5)
- LYST (lysosomal trafficking regulator): Chédiak-Higashi syndrome (ORPHA:167, occasional)
- MAN2B1 (mannosidase alpha class 2B member 1): Alpha-mannosidosis, infantile form (ORPHA:309282, occasional); Alpha-mannosidosis, adult form (ORPHA:309288, very rare)
- MMAA (metabolism of cobalamin associated A): methylmalonic aciduria, cblA type (OMIM:251100)
- MMAB (metabolism of cobalamin associated B): methylmalonic aciduria, cblB type (OMIM:251110)
- MPL (MPL proto-oncogene, thrombopoietin receptor): Primary myelofibrosis (ORPHA:824, occasional); congenital amegakaryocytic thrombocytopenia (OMIM:604498)
- MRPS7 (mitochondrial ribosomal protein S7): combined oxidative phosphorylation deficiency 34 (OMIM:617872, 1/2)
- MTHFD1 (methylenetetrahydrofolate dehydrogenase, cyclohydrolase and formyltetrahydrofolate synthetase 1): combined immunodeficiency and megaloblastic anemia with or without hyperhomocysteinemia (OMIM:617780, 1/1)
- MTRR (5-methyltetrahydrofolate-homocysteine methyltransferase reductase): Methylcobalamin deficiency type cblE (ORPHA:2169, occasional)
- NABP1 (nucleic acid binding protein 1): Acute promyelocytic leukemia (ORPHA:520, frequent)
- NAXD (NAD(P)HX dehydratase): NAD(P)HX dehydratase deficiency (ORPHA:555402, occasional); NAD(P)HX dehydratase deficiency (OMIM:618321, 3/6)
- NHEJ1 (non-homologous end joining factor 1): Cernunnos-XLF deficiency (OMIM:611291, 1/2)
- NHP2 (NHP2 ribonucleoprotein): dyskeratosis congenita, autosomal recessive 2 (OMIM:613987, 1/2); dyskeratosis congenita, autosomal recessive 1 (OMIM:224230, 1/3)
- NLRC4 (NLR family CARD domain containing 4): periodic fever-infantile enterocolitis-autoinflammatory syndrome (OMIM:616050, 1/3)
- NOP10 (NOP10 ribonucleoprotein): dyskeratosis congenita, autosomal recessive 1 (OMIM:224230, 1/3)
- NPM1 (nucleophosmin 1): Acute promyelocytic leukemia (ORPHA:520, frequent)
- NRAS (NRAS proto-oncogene, GTPase): autoimmune lymphoproliferative syndrome type 4 (OMIM:614470)
- NUMA1 (nuclear mitotic apparatus protein 1): Acute promyelocytic leukemia (ORPHA:520, frequent)
- OSTM1 (osteoclastogenesis associated transmembrane protein 1): autosomal recessive osteopetrosis 5 (OMIM:259720, 1/3)
- PCCA (propionyl-CoA carboxylase subunit alpha): propionic acidemia (OMIM:606054)
- PCCB (propionyl-CoA carboxylase subunit beta): propionic acidemia (OMIM:606054)
- PIGA (phosphatidylinositol glycan anchor biosynthesis class A): Paroxysmal nocturnal hemoglobinuria (ORPHA:447, occasional)
- PLD4 (phospholipase D family member 4): Systemic Lupus Erythematosus 18 (OMIM:621369, 1/1)
- PML (PML nuclear body scaffold): Acute promyelocytic leukemia (ORPHA:520, frequent)
- PRF1 (perforin 1): Idiopathic aplastic anemia (ORPHA:88, frequent); familial hemophagocytic lymphohistiocytosis 2 (OMIM:603553, 2/2)
- PRKAR1A (protein kinase cAMP-dependent type I regulatory subunit alpha): Acute promyelocytic leukemia (ORPHA:520, frequent)
- PSKH1 (protein serine kinase H1): cholestasis, progressive familial intrahepatic, 13 (OMIM:620962, 1/1)
- PSMB9 (proteasome 20S subunit beta 9): proteasome-associated autoinflammatory syndrome 6 (OMIM:620796, 2/3)
- PSTPIP1 (proline-serine-threonine phosphatase interacting protein 1): pyogenic arthritis-pyoderma gangrenosum-acne syndrome (OMIM:604416)
- PTCRA (pre T cell antigen receptor alpha): immunodeficiency 126, susceptibility to (OMIM:620931, 1/1)
- PTPRC (protein tyrosine phosphatase receptor type C): immunodeficiency 105 (OMIM:619924, 1/1)
- RAB27A (RAB27A, member RAS oncogene family): Griscelli syndrome type 2 (ORPHA:79477, very frequent)
- RAC2 (Rac family small GTPase 2): immunodeficiency 73b with defective neutrophil chemotaxis and lymphopenia (OMIM:618986, 1/3)
- RAP1B (RAP1B, member of RAS oncogene family): thrombocytopenia 11 with multiple congenital anomalies and dysmorphic facies (OMIM:620654, 1/2)
- RARA (retinoic acid receptor alpha): Acute promyelocytic leukemia (ORPHA:520, frequent)
- RFX5 (regulatory factor X5): Immunodeficiency by defective expression of MHC class II (ORPHA:572, occasional)
- RFXANK (regulatory factor X associated ankyrin containing protein): Immunodeficiency by defective expression of MHC class II (ORPHA:572, occasional)
- RFXAP (regulatory factor X associated protein): Immunodeficiency by defective expression of MHC class II (ORPHA:572, occasional)
- RNASEH2A (ribonuclease H2 subunit A): Aicardi-Goutieres syndrome 4 (OMIM:610333)
- RPA1 (replication protein A1): pulmonary fibrosis and/or bone marrow failure, telomere-related, 6 (OMIM:619767, 1/4)
- RPL17 (ribosomal protein L17): Diamond-Blackfan anemia 22 (OMIM:621262, 1/1)
- RUNX1 (RUNX family transcription factor 1): Aggressive systemic mastocytosis (ORPHA:98850, occasional)
- SAMD9 (sterile alpha motif domain containing 9): monosomy 7 myelodysplasia and leukemia syndrome 2 (OMIM:619041)
- SAMD9L (sterile alpha motif domain containing 9 like): ataxia-pancytopenia syndrome (OMIM:159550); Ataxia-pancytopenia syndrome (ORPHA:2585, occasional)
- SARS2 (seryl-tRNA synthetase 2, mitochondrial): hyperuricemia-pulmonary hypertension-renal failure-alkalosis syndrome (OMIM:613845, 1/3)
- SBDS (SBDS ribosome maturation factor): Shwachman-Diamond syndrome 1 (OMIM:260400); Shwachman-Diamond syndrome (ORPHA:811, occasional); Idiopathic aplastic anemia (ORPHA:88, frequent)
- SCARB2 (scavenger receptor class B member 2): Gaucher disease type 1 (ORPHA:77259, frequent)
- SF3B1 (splicing factor 3b subunit 1): Acquired idiopathic sideroblastic anemia (ORPHA:75564, very rare)
- SH2D1A (SH2 domain containing 1A): X-linked lymphoproliferative disease due to SH2D1A deficiency (OMIM:308240, 1/1)
- SLC46A1 (solute carrier family 46 member 1): Hereditary folate malabsorption (ORPHA:90045, occasional)
- SLX4 (SLX4 structure-specific endonuclease subunit): Fanconi anemia complementation group P (OMIM:613951, 3/4)
- SMAD4 (SMAD family member 4): juvenile polyposis/hereditary hemorrhagic telangiectasia syndrome (OMIM:175050, 1/1)
- SMARCAL1 (SNF2 related chromatin remodeling annealing helicase 1): Schimke immuno-osseous dysplasia (OMIM:242900, 8/25)
- SP110 (SP110 nuclear body protein): Hepatic veno-occlusive disease-immunodeficiency syndrome (ORPHA:79124, occasional)
- SPOUT1 (SPOUT domain containing methyltransferase 1): neurodevelopmental disorder with poor growth, seizures, and brain abnormalities (OMIM:621154, 1/1)
- SRP54 (signal recognition particle 54): Shwachman-Diamond syndrome 1 (OMIM:260400)
- SRP72 (signal recognition particle 72): autosomal dominant aplasia and myelodysplasia (OMIM:614675, 2/6)
- SRSF2 (serine and arginine rich splicing factor 2): Aggressive systemic mastocytosis (ORPHA:98850, occasional)
- STAT3 (signal transducer and activator of transcription 3): Acute promyelocytic leukemia (ORPHA:520, frequent)
- STAT5B (signal transducer and activator of transcription 5B): Acute promyelocytic leukemia (ORPHA:520, frequent)
- STN1 (STN1 subunit of CST complex): cerebroretinal microangiopathy with calcifications and cysts 2 (OMIM:617341, 2/2)
- TALDO1 (transaldolase 1): transaldolase deficiency (OMIM:606003)
- TBL1XR1 (TBL1X/Y related 1): Acute promyelocytic leukemia (ORPHA:520, frequent)
- TCF3 (transcription factor 3): agammaglobulinemia 8b, autosomal recessive (OMIM:619824, 1/2)
- TCIRG1 (T cell immune regulator 1, ATPase H+ transporting V0 subunit a3): autosomal recessive osteopetrosis 1 (OMIM:259700)
- TCN2 (transcobalamin 2): transcobalamin II deficiency (OMIM:275350, 2/3); Transcobalamin II deficiency (ORPHA:859, frequent)
- TERC (telomerase RNA component): Idiopathic aplastic anemia (ORPHA:88, frequent); Pulmonary Fibrosis and/or Bone Marrow Failure Syndrome, Telomere-Related, 2 (OMIM:614743)
- TERT (telomerase reverse transcriptase): dyskeratosis congenita, autosomal dominant 2 (OMIM:613989, 1/6); Idiopathic aplastic anemia (ORPHA:88, frequent); pulmonary fibrosis and/or bone marrow failure, Telomere-related, 1 (OMIM:614742, 1/5)
- TET2 (tet methylcytosine dioxygenase 2): Aggressive systemic mastocytosis (ORPHA:98850, occasional); Primary myelofibrosis (ORPHA:824, occasional); Acquired idiopathic sideroblastic anemia (ORPHA:75564, very rare)
- THPO (thrombopoietin): congenital amegakaryocytic thrombocytopenia 2 (OMIM:620481, 5/5)
- TINF2 (TERF1 interacting nuclear factor 2): dyskeratosis congenita, autosomal dominant 3 (OMIM:613990, 2/2)
- TNFRSF4 (TNF receptor superfamily member 4): combined immunodeficiency due to OX40 deficiency (OMIM:615593)
- TNFRSF9 (TNF receptor superfamily member 9): immunodeficiency 109 with lymphoproliferation (OMIM:620282, 1/2)
- TNFSF11 (TNF superfamily member 11): autosomal recessive osteopetrosis 2 (OMIM:259710)
- UBE2T (ubiquitin conjugating enzyme E2 T): Fanconi anemia complementation group T (OMIM:616435, 1/2)
- WRAP53 (WD repeat containing antisense to TP53): dyskeratosis congenita, autosomal recessive 3 (OMIM:613988)
- XIAP (X-linked inhibitor of apoptosis): X-linked lymphoproliferative disease due to XIAP deficiency (OMIM:300635, very rare); X-linked lymphoproliferative disease due to SH2D1A deficiency (OMIM:308240, 1/1); X-linked lymphoproliferative disease due to XIAP deficiency (ORPHA:538934, frequent)
- ZBTB16 (zinc finger and BTB domain containing 16): Acute promyelocytic leukemia (ORPHA:520, frequent)
- ZNF699 (zinc finger protein 699): DEGCAGS syndrome (OMIM:619488, 2/13)

Further genes annotated to more specific terms (11):
- ANAPC1 (anaphase promoting complex subunit 1)
- CLPB (ClpB family mitochondrial disaggregase)
- ELANE (elastase, neutrophil expressed)
- FANCB (FA complementation group B)
- GFI1 (growth factor independent 1 transcriptional repressor)
- HOXA11 (homeobox A11)
- NBN (nibrin)
- PALB2 (partner and localizer of BRCA2)
- RECQL4 (RecQ like helicase 4)
- SRP19 (signal recognition particle 19)
- TMEM63B (transmembrane protein 63B)
